# dendrite extension

Organism: Rattus norvegicus
Source: Gene Ontology annotations
Aspect: biological process
Evidence codes: IBA biological aspect of ancestor; IEA electronic annotation; IMP mutant phenotype; ISO sequence orthology; ISS sequence or structural similarity

Long distance growth of a single dendrite involved in cellular development.

Genes annotated directly (8):
- Sh3gl2 (SH3 domain containing GRB2 like 2, endophilin A1): involved in, ISS; ISO
- Tmem108 (transmembrane protein 108): involved in, IEA; ISO
- Llph (LLP homolog, long-term synaptic facilitation factor): involved in, IBA; IEA; ISO
- Auts2 (activator of transcription and developmental regulator AUTS2): involved in, ISO
- Wasf1 (WASP family member 1): involved in, IEA; ISO
- Cdkl3 (cyclin-dependent kinase-like 3): acts upstream of or within, IMP PMID:20347982; ISO | involved in, IBA; IEA
- Cyfip2 (cytoplasmic FMR1 interacting protein 2): involved in, IEA; ISO
- Cyfip1 (cytoplasmic FMR1 interacting protein 1): involved in, ISO

Genes annotated directly: acts upstream of or within, ISO (4):
Bdnf, Ccdc134, Slc9a6, Stk11

Identifier: GO:0097484
Parent terms: is a neuron projection extension
